# MYOD1 (myogenic differentiation 1) (part 1 of 4)

Organism: Homo sapiens
Source: TFLink, small- and large-scale evidence

Targets (13524):
H4C1, KNTC1, CAPN10, CBFA2T3, BRINP3, POP4, ACTL6B, CDH11, ZHX1-C8orf76, RWDD2B, ZNF543, SLC25A6, CYP46A1, ZBTB3, SRSF5, FRMD5, RAB13, PRRT1, SPRY1, TMTC2, MAD2L2, PODNL1, SEC16A, CARF, EPOR,
HPGD, RPS6KL1, TRIM22, ARL5A, KIF3C, MKS1, NFYC, BORCS5, APOA1, ENTPD8, GNAI2, KCNA1, GPS1, PLK2, ZNF431, TUNAR, BRMS1, PTX3, SLC27A2, SPMIP5, ME3, FAM171A2, DYNC1H1, CTCF, APH1A,
PARP12, TSC2, DLAT, TBXT, ZNF248, RCOR3, CLTC, LAMB3, SLC49A4, INTS5, MTMR3, GPR78, ARHGEF6, FBN2, NDUFS2, TRAPPC6A, BRD10, ZNF554, VASN, PIGT, CDH4, RDH5, EMC9, COL4A4, SPRING,
PAIP2, FAM241A, TRAJ23, WIPF1, PMS1, TRIM7, STOX1, MAP2K2, GGCX, PRKAG1, NDUFV1, CTSS, PHOSPHO1, LNPK, ATRN, JCAD, RNF167, C6orf58, HEXIM1, CCND1, PLAAT5, IRAK1BP1, NABP1, SLC7A9, CTU1,
PSMC3IP, MED12L, UFD1, ARFGEF2, PTGIR, MET, MAP6D1, PLXNB1, PKDCC, UBE2S, PROSER3, HACD4, MTA2, SULT6B1, DARS2, CCZ1, G6PD, MARCHF4, GSTO2, POLR1F, POP1, ATP5F1D, EFHB, PPM1A, KIAA1549,
CBX8, ANPEP, RPS25, PLA2G4D, CNGA4, COPG1, DENND1B, INTS8, ZBTB10, POMK, MRPL46, TDRD5, MDM2, PCDH10, NOX4, HSD17B8, TMEM170B, RNF19B, PRRC2B, SAAL1, PTH1R, SETBP1, PMF1, PANO1, TMEM120B,
CD248, TMEM273, PNKP, MMEL1, LMTK3, DCUN1D5, UGT8, PITHD1, B4GALNT4, DNAH12, GMFB, RASGEF1B, SEMA6C, MT1G, ZHX2, INO80D, UGGT1, FKBP2, FOXB1, PRKAG2, ARL6, SEC14L2, MAP4K4, MTMR9, AP3M1,
HNRNPA2B1, ZNF497, YPEL1, SALL1, MCF2L2, ADAR, WDR48, VPS13B, TMEM106A, H2AC6, SERPINB7, RNPC3, ATP5F1C, B4GALT5, PITPNM3, CATSPERD, DPM1, HSPA1B, NBAS, KCNQ3, PTGR3, TSPAN13, GFUS, DCLRE1B, EBPL,
STAR, STAMBP, BROX, PRNP, CNOT11, ECHDC1, PTCH1, C19orf25, RNASE4, HRAS, B4GALNT1, PTGS1, DOCK7, DMRTA1, CAPN2, SLC15A1, QARS1, ZNF197, TMEM179, TRAPPC6B, TUBB8, RUNDC3A, LKAAEAR1, DCAF12, TBCA,
ABCE1, FJX1, ACSL4, TBC1D14, DNAJB4, TXNL1, CMC4, PHLDB1, RSL24D1, GABARAP, P4HA2, ALDH1A2, DNAJC6, TAS2R14, CBX7, TMEM87B, EIF4A1, TBX1, LSM2, EIF1AD, KBTBD12, ZMYM2, CDC6, FDPS, NCOA4,
JOSD2, AP1S1, SLC25A34, SCYL2, HECA, SKAP2, EMC4, SPON2, ZFAT, BAG5, KLK4, FUBP3, DCAF17, SMOC1, PPM1L, ULK4, FAM162A, FGR, SUPT3H, SEC24B, C11orf71, DSCR8, IFIT2, OPTN, UBN1,
REN, CRACR2A, FNDC1, SEMA6B, ERVK3-1, MYMK, MYH7, PPP2R5B, MC5R, DDX27, HSPA4L, PRICKLE4, ARHGAP44, FNDC3B, TCEAL3, PXDC1, AK3, ZNF181, FKBP1B, SAMD4A, KCNQ1, PBX2, NFIC, B2M, BLMH,
FLI1, TTC13, THOC1, SDF2, ANO8, NOL9, VAMP5, DNAJC25-GNG10, BLCAP, PHF10, MIA2, HSPH1, LAMTOR5, IGHMBP2, CYB5R5, OLA1, OMA1, NME9, ZNRF1, FAM114A2, TMC6, DCAKD, PIN4, PIM3, MB,
GLUD1, HDHD2, CATSPERE, ORC6, PLPP6, KLHL2, ZNF709, NSUN4, SEC14L4, BEGAIN, DIAPH1, SH3GL2, RNF112, MYC, NDUFV2, ACSS1, DMGDH, PRR4, DNAJC2, MRPL52, SUGT1, GCC1, CIPC, IL11RA, STRADA,
ZNF227, LYSMD4, SCAF1, ADAMTS17, HES2, TTLL12, QRFPR, ZDHHC24, UFL1, GATAD2B, DERL2, COL4A2, RNF14, PHYHIP, MCM4, GLB1, MAOB, ENTPD7, HIPK3, FBXO21, PITX3, ZNF12, GLYATL2, ST8SIA3, MARCHF7,
ST6GALNAC3, P2RX1, L3MBTL2, CARD14, GARRE1, SVIL, MAP2K1, MRPS35, CDC20B, VCL, CNGB1, KHDRBS3, FSTL5, PM20D2, CHPF, TSLIG3B, CPZ, GAL3ST3, TOP6BL, ANKS1A, CCDC71, TG, ABCG1, THSD8, TIRAP,
PCNX2, SAP25, NT5C, B9D1, DHFR, SLFN13, GPSM2, NOG, BICDL2, ZBTB43, CDKN2D, UBE2E2, HMGA2, VGF, GLRX3, ACVR1C, ENTPD5, C8orf48, MMP24OS, KCNK7, NCAPH, TYW1B, ATOSA, DNAJC18, XIRP1,
NMD3, RCC1, ICMT, COQ4, TTC23, ALDH7A1, FBXL5, IGFALS, UPF3A, C1QTNF4, FEM1A, C9, WDTC1, ALKAL2, ATMIN, ARAP3, ALX3, ZNF354C, KLHL9, PQBP1, EHMT2, COX7A2L, LGR5, POFUT1, ARL15,
NELFA, RPL17, VAMP7, PXMP4, AP1S2, PDHB, ANK1, ECHDC3, CNTN4, SEC23B, PRADC1, COMMD4, FGF19, SRP72, NOP58, GABARAPL1, TMPRSS7, NUCLEOLIN, CWF19L2, RPL34, RHOA, NDUFB1, ATP13A2, GPATCH2, LRRC63,
IGSF11, COPS2, GXYLT1, APOM, BMP8A, DISP1, ANKRD27, PKD2L1, HABP2, TPST2, ADCY9, TMEM102, ISG20, PLP2, IL12A, EMC1, MRM2, DNAJC5, KMT5C, HIP1, LRRN3, DHRS7C, ELMOD1, CDK5R2, RNF20,
TMEM14B, ATP1A1, CXorf38, GATA2, PYY, ECSIT, ATP1A3, SPACA3, C1GALT1, GSDME, NMU, ATP6V1C1, DCAF11, CEP170, SH3PXD2A, PPARA, CDKN2B, PTPN6, MCAM, UTP4, ADCY7, CHN2, RPL37, CELF6, CCDC14,
PCMT1, TUBA8, DNAJC4, AKTIP, SCNN1A, ANKRD13C, FAM163B, DPYD, SLC44A1, HOXA11, SEMA3A, CALM3, VPS53, SGMS1, EOLA1, EXOC6, SLC1A2, ROBO1, SACS, SLC12A5, NUDT16, RBM22, ATAD2, HOXD12, NCOR1,
YBX3, CCDC186, TTC27, ZNF583, ZNF804B, SH2D5, MYO1D, SLC2A4, SLC27A3, CDK19, AMPD2, ZDHHC3, SLC25A12, TZMP1, BMPR1A, ADNP, ABCC10, TMEM187, SCNN1G, GSTZ1, ELOVL7, ARHGAP1, FN1, ERLIN2, TIPE1,
ACBD3, RORC, KIF15, WDR44, MSS51, NAP1L1, MAP3K12, NR4A1, H2BC9, BICD2, PLA1A, CCNA1, FOXM1, SAG, KIRREL3, NAMPT, MEIOC, MTFR2, RAD52, VCF2, CPLANE1, MFGE8, ZNF202, C1orf21, NEDD1,
FGD1, ATAD2B, LASP1, UQCR11, POLD4, RTN2, C19orf48P, CDK2AP2, EPHX1, IQSEC1, TMCO1, UBE2I, ZFP91, ASXL3, PRDM16, CXCL3, BNIP3, PSMD1, ADRA1D, SCFD1, FILIP1L, TGS1, POM121L2, CCDC122, ZNF713,
CFAP52, PAM, PLEK2, ITGA4, DAPK2, SEC14L6, TOR1AIP1, PRMT7, RGS11, SLC39A9, SHC1, NR1D1, METAP1, MEAK7, SPICE1, LTBR, WWTR1, RASD2, GPR68, ACTA1, HTATIP2, BGLAP, STAC, RGS19, SELENOW,
ADSL, CAMSAP1, SESN2, SORL1, INTS3, FERRY3, ANKRD39, GYG1, ABCB8, OTUD7B, UBXN10, CAB39L, SUSD6, EIF4E2, CEMIP2, ROBO3, SH3GLB1, SPATA6, SLC30A9, PXYLP1, MANBAL, TRIM71, APOL2, XPO7, PDE8A,
ARL5B, PLXNA2, ELF4, STK36, KIRREL2, TMEM214, NSUN3, HTR1B, TNIP2, LRRIQ3, OGDH, MIEF1, DCUN1D4, FAM220A, SORBS2, SSRP1, CMPK1, RCSD1, NTPCR, POLR3A, SLC39A14, PARVB, WASF1, RNF220, TMEM150A,
NISCH, WARS1, MCEMP1, POLR3K, KLHL12, ETFRF1, ODAD3, H6PD, ERAL1, BRSK2, CUEDC1, PSMG4, ZNF461, NCOA3, PCED1B, USP53, SYCE2, PATL2, ATP5PB, SNAI2, TARS1, ASPHD2, CCDC63, CT62, UBE2F-SCLY,
HDAC2, RNF208, PNCK, TADA1, TXNDC12, SFTPC, TRA2A, CARD11, ABCF1, GTF2H5, LHFPL5, PHTF2, TMEM230, FAH, MRPS12, CEMP1, TMA16, PPP1R8, PGPEP1, ARHGEF7, SEMA4D, RASGRF1, CHDH, SMARCD2, TMEM131L,
DUSP28, GNL3, SERAC1, ARRDC4, ZNF384, KDM1A, AK2, ASCL2, RIBC1, CCL21, SLC29A3, USP35, TP53BP2, RAB31, PAQR3, ZNF354B, SLC2A5, EHD4, VANGL2, CASP6, PRKCQ, PRSS45P, FAM78B, PSG4, DCUN1D1,
MRPS14, SLC30A5, FBXL22, SERINC1, ITGB7, NPPB, FRAS1, ZNF444, EIF2B5, TRNP1, ABLIM1, PROS1, SERGEF, ATOH8, SLC35D1, FBXW7, MAST1, CNOT7, ALDH3A1, MCMDC2, NFIB, NUP88, GSK3A, PCNX4, SNRPB2,
ERH, CPLX2, HOXC10, GSTM3, CENPBD1P, EXOSC6, USP40, ATXN7L2, MEA1, RBM42, FOSB, SLC25A5, TP53I11, ACY1, HOPX, COX10, NEFM, EDC4, PRKD1, POLD2, KLK1, CS, FOXB2, DRC5, CAMK2B,
IFNAR2, ZCCHC12, MPPE1, EFNA3, RNF121, PTRH1, MTMR14, KCNC3, ANGPTL6, TMEM132E, ZNG1C, MARS1, RERE, ZNF33B, AJUBA, HESX1, SNAI1, ELOVL4, NPPA, MPZ, RBM5, HK2, EIF2S3, TPST1, ABT1,
ADCY3, TOGARAM2, GSTA4, TMOD2, TRIM36, IKBKG, RPL18, SF3B1, KATNB1, COMMD5, TMEM242, CNOT4, PAX9, TECPR2, DEF6, FAIM, FAM133A, DEF8, CCT8, CALHM1, POLR1E, PNPO, OXT, IGLV1-51, KLHDC1,
CIAO2B, PROB1, CCDC141, DDIT4L, TYROBP, SLC2A14, ZNF436, TEX10, AHCYL1, C1orf216, TOP2A, CLSTN3, DYRK1A, KRTAP2-3, ISOC1, TNS2, TOMM40, ABL1, HINT2, SWSAP1, CLN5, RBM25, CCKBR, POLD3, DNAJB1,
MTX1, RNASEH2C, RHBDD3, TMEM108, TMEM266, REEP1, TRMT10A, PSMB9, PSMF1, FIZ1, PKD1L2, PSMA6, CMC1, THOP1, STK17B, BOK, RSBN1L, GATAD2A, TRAF7, MIS12, UCP2, CES2, COL4A3, TPPP3, NOAZFP,
ZNF821, SNRK, MTHFSD, RIPK1, RETREG2, TMEM167A, NIPSNAP2, ZNF426, DHRS12, PPP1R7, FMC1, ZNF445, BLOC1S2, RTTN, ZBBX, CDK15, GOLGA8A, PHC2, SF3A3, TMEM26, TRAJ24, CDK11B, ELOVL1, SLC30A4, IER5,
SLC6A7, SMIM10L2B, CSPP1, RNF125, UAP1L1, GLI4, SAMD13, ZNG1E, TJP2, HOOK3, ACP7, FLNC, BAG1, NECAB3, DNPH1, ZBTB7C, ZYX, SENP1, TRIB3, PYM1, IMMP1L, IFITM3, ZDHHC1, HSPA2, SMUG1,
ABHD2, UBL5, SKA1, MTERF2, KANK2, ELP3, GABRQ, CCL24, COA8, OCEL1, GTF3C6, RUNDC1, SEMA7A, SLC2A9, GGA1, EHD1, DPY19L2, DKKL1, CHRNA7, VAPB, RCN2, MRPL55, DDX24, BPHL, COIL,
CELF5, IRX2-DT, CCDC78, FAM89B, SYT14, CUL9, ELK1, STX5, NUAK1, LRRC42, B3GALT5, UBE2E3, RND3, PAXBP1, ACHE, ZDHHC19, SFXN1, TRAJ48, LXN, ZNF225, ANKS6, BCHE, PRPF40A, DET1, APTX,
LGALS3BP, EPHA2, ZNF549, FIS1, AVPR1B, HOXD10, PDLIM1, USE1, OXER1, PRELID2, ACOT12, PACSIN1, C5orf34, RASA3, SNCB, DDX59, PPP2R1A, SYT6, TSPAN19, WNT3A, PER1, NFE2, FZR1, STIMATE, ZNHIT2,
USF2, ZFP91-CNTF, ZNF132, ARVCF, PIGV, SPG21, CHMP1B, CPA6, PPARGC1A, TBC1D8, SAP30, UNC80, YBEY, HSF2, SLC31A1, IDH1, PYCR1, STT3A, MYH14, ZSCAN31, FGGY, PCNA, SCRT1, TIAM2, PIEZO1,
SNX3, CPS1, RBM45, CHKA, VWA7, EMID1, SYPL2, MRPS23, USP41P, SELENOK, RAPGEF5, C2, AGO1, MKLN1, KAZALD1, MYO19, USP34, SLC23A2, LBX1, CLDN25, STX10, RHOBTB2, ACADSB, PNPLA5, MORF4L2,
EPHB4, DLG4, IL1RAP, IFTAP, ARID4A, SGCA, FAM117A, MYLK2, ENTR1, GPR62, NEU2, SLC25A14, C22orf23, ESYT1, COL1A2, WRN, CADM4, SLC17A8, MYO7A, TRIM65, JUP, ATF3, CENPC, LTBP1, BRCC3,
LCN10, ABCC1, RXFP3, IGKV1OR2-108, SGTB, MAP1B, IFNGR2, TRPT1, FABP6, PIP4P1, PSMB3, MED28, SLC41A2, CDC37, RAMP2, STYXL1, ZNF615, ANKRD65, CEP104, ADGB, CHD2, NSMF, CUTA, MARCHF2, DHCR24,
RNF186, PIGC, HMGCR, ZNF652, PLCG1, FAM161B, CDPF1, CELF4, KAT7, HCFC2, SMIM19, CCDC171, ITPR1, FHL3, NUDT18, IK, ZNF584, HOXC4, PHLDB2, CHKB, EBP, PHF24, PPP4R2, ANKRD36C, SAFB2,
MTAP, RAB3B, CDC45, PSMD10, SHANK2, MMAB, SUMO2, SENP2, EMC2, SMPD4, SRP14, GABRA2, RPL5, VEGFC, MTTP, KIF1C, CHIC2, LSM12, DDX56, SCN4B, ATP11A, NGLY1, RBBP5, AKR1B1, STAT1,
KRTAP9-8, CDK11A, PSMD9, TGFBI, NSFL1C, MAP3K20, SLC16A14, OST4, TMEM212, RAB40B, CHST12, VDAC1, SMCO4, TMEM271, TMX4, NTHL1, POLM, ZNF333, PFDN4, AUTS2, TDP1, CCT6A, PPARGC1B, CDC42EP2, EID1,
TPRX1, PUF60, THPO, MTCH2, TNFRSF18, ITPRID2, TBPL1, ADD3, HDX, ZNF789, KCND1, TMEM231, SYNE3, FAM240B, PRMT9, P2RX4, PTPRCAP, TIPARP, RNF222, C17orf75, MFSD11, SHARPIN, RNF187, CALR, FBXL8,
CIB4, MRPL22, KLHL32, VIT, C21orf91, GOSR1, PLGRKT, ARHGEF26, ANO5, SLC44A4, ARFIP1, ZNF778, ZFP69, NUP188, RUNX3, TWF1, SPHK2, AMN, PLXNB3, STRA6, SOX5, DYNLT1, QTMAN, SNX16, BRD3,
IKZF5, C1QTNF5, SLC25A40, SPAG5, APOC1, ZNF621, PCDH19, PPP1R11, PSENEN, SEPSECS, TMEM219, NELFE, HMGN4, REXO4, RFC1, RNF138, GIPC3, CCDC159, NHSL1, AP3M2, IRX1, DNAJC16, ZNF547, EAPP, CHEK2,
STK24, IDH3A, PHYHIPL, ZNF496, PTK6, ZNF180, EXOC3, PEX14, OVCA2, TRMT9B, FIG4, ZIC3, DYNC1LI1, STK32A, AHCY, CTF1, CSTF1, C7orf33, NUDCD3, AGBL2, ATOX1, QPCT, PELO, KCNIP3, HOXA4,
PTCD1, SLC26A6, ACTG1, WDR24, CLTA, WFS1, FAM229A, RHOBTB3, MOB1A, AGPAT3, DDX31, ST20, CFAP61, DCAF5, ZBTB9, PSMB4, RPUSD1, MLXIP, RAB20, VPS50, NAB1, OXR1, CNOT1, MORN4, GTF2F1,
SGCB, COCH, POU4F2, DGLUCY, PIAS1, SYCE1L, MAP1A, MELK, SLC12A4, TP53RK, GSTP1, ANGPTL4, MRPL39, MCM7, MAP3K7CL, CFAP100, JPH4, TTLL10, DOHH, FMR1, KCNIP2, PRELID3B, IL10RA, FOXP1, SIRPB2,
SLU7, LRTM2, ARFRP1, LRRD1, RUNX1, IFI35, CHPF2, TWNK, SSR2, TREX2, SNRPD3, FBRSL1, PMEL, PCGF2, RFK, FBXW8, NIPSNAP1, MKKS, SLC2A4RG, TFR2, CCK, PSMC3, SLC71A3P, THOC2, TTC9C,
BAIAP3, IQUB, JUNB, AMIGO1, RNF216, TFG, GLP2R, CCDC183, KRT10-AS1, SIRT2, SLC75A1, PTPRQ, MBD3L1, LRRC24, RTCB, ADIRF, PLCB3, SOWAHC, DDX11, AP1AR, STAU1, GPR6, USF1, ORC3, TANK,
EXOC5, TMSB15B, RGS12, MRPL10, ECI1, MEGF10, LUC7L2, SNAPC4, LRIG1, HIVEP2, PIM2, NUP93, RIC1, ERMAP, PRKCB, PARL, USP20, RABIF, ARHGEF12, TFB1M, KCNQ2, GLRB, LMTK1, TNS3, FBLN7,
FBL, ZNF81, MSMP, GATB, BANK1, FRG1, MMD2, BCL2L12, AKAP19, HELZ, CNDP2, SLC13A5, NTNG1, PRDM8, TMEM40, CAP1, SLC39A10, ATP8B2, SGSM1, NRG2, ZNF69, DCAF1, DDX3X, COMMD8, MSN,
ZNF630, PDRG1, PCNT, DYNC1I1, TGFBR2, ANAPC4, DPP9, ANGPT1, NR1H3, PTGES3L, LHX8, RITA1, DPAGT1, QPCTL, TRIM45, TARBP2, RUBCN, DIPK2A, ABCC12, ANKRD6, FHIP2A, UBR2, KRTCAP2, DSCAML1, ZC3H12D,
SFMBT2, LRIF1, PYCARD, IMP4, ENDOD1, CYLD, COMMD3-BMI1, DDHD1, KLHL21, CRNKL1, CDR2, RP2, GNAL, RAI1, SLC48A1, ABCB10, PPP4C, ATF7, UNC79, PDP1, SEC61G, TRHDE, LRSAM1, SPOCK3, ZNF625-ZNF20,
MAPKAPK3, SLA, GLE1, ZNF558, GCLM, RAB37, NDUFS4, ZNF577, ATP5F1E, TRPM2, MYNN, PTPDC1, BCL7C, MYORG, ST3GAL4, PNO1, ALDH9A1, PRKCG, ATP13A1, CSTF3, SEC22C, AP5B1, MMP19, SEPTIN4, CCDC32,
TDRD10, H1-2, DGCR2, ZNF428, TSR3, EIF3B, HAX1, GUCY2D, FBXO4, RPS24, PCM1, GPI, LRIG3, DPPA5, DDX60L, VDR, TTLL13, A1BG, S100A5, ZNF398, MAP4K5, TTI1, KRT19, PLEKHD1, RLIM,
NDUFA2, DCST1, CLDN15, PGBD4, SLC45A3, ATP6V0E2, SP7, LRRC27, STYK1, SAA1, IFT20, MOGAT1, PKP1, BRD4, PPM1J, AZU1, BRK1, SCAMP1, CTRL, POLR3GL, TRMT2A, CALHM4, FBXL9P, ZNF85, STARD3NL,
RASSF7, SMAP1, DYNC2H1, AUNIP, STAP2, PIAS3, C1QL1, TOB2, PLK3, PXDN, NFE2L3, ZDHHC21, CD2BP2, TMEM182, APMAP, LURAP1L, HSPE1-MOB4, SPINT2, MRPL58, MCM5, MFSD2A, CCDC88C, GRM2, CAPN11, ARHGEF25,
ANAPC11, PRUNE2, FRMPD1, RABL2B, ADSS1, UBAP1, NUDT17, RAB8A, ALG1, BTBD16, MCMBP, RUNDC3B, ARHGEF11, TFEB, RACGAP1, PMCH, OSTM1, NEGR1, PIPOX, BIN1, TMEM234, MGAT4A, APOL6, COL7A1, STOML1,
UBE2A, ZNF268, FAM168A, SMAD3, KIF16B, METTL26, MTMR10, GNG7, CD28, PRCD, TNPO1, SLC22A4, CFAP46, PACS2, NENF, CREB3, RRP7A, SLC25A39, TSTD1, JADE1, STXBP6, FAM76A, DNAJB9, MTRNR2L4, KCTD16,
MFF, MPHOSPH10, YIF1A, LGMN, GALR1, DEDD, MAP2K3, ERBB3, ZMPSTE24, IGF1R, MTHFD1, ZNF750, TBKBP1, TP73, WBP1L, FTSJ3, ZNF572, ZNF394, PLSCR3, ZDHHC23, E2F3, HSPA6, KATNA1, LIPE, CYP24A1,
VDAC2, TSNAX, NR2F6, ZSCAN26, RBMS3, PALLD, HOXB3, CNGA1, ZNF438, ARL4D, KRTCAP3, UBE2Q2P16, TXK, ASTE1, MKRN2, FHIP2B, ZZEF1, LRRC57, ZFP37, FIMP1, KAT6B, CALHM3, CHCHD6, PRTN3, AOC3,
PIGH, PASK, FAM221A, UNC93B1, C1D, NEIL1, SPOCD1, LAMP3, EDNRA, CORO2B, CFAP206, FXYD7, RPE, GLS, SELENOM, UMPS, STOM, CALY, C15orf61, NME6, UFC1, NOVA2, TMEM126B, DENND2D, FBXL3,
GRN, ZDHHC18, CHSY3, PPP1R13B, ATP2B1, CCAR2, RPL24, NUMA1, RALB, ZNF576, CBX5, LRFN2, RPLP0, PLEKHA4, BCKDHA, TRIM56, PDIK1L, C6orf15, SPATA20, LLGL2, SLC38A1, AIP, PRIM1, CD247, CDV3,
UBE2L5, SLC32A1, MLIP, LEKR1, PARM1, CSKMT, SHTN1, KHDRBS2, BTBD9, SQLE, CPSF6, WDR81, MAP4K3, CCDC142, E2F1, CUL7, PPM1K, ADGRD2, CTNNAL1, AKAP8L, CIMIP2C, TIMMDC1, PLEKHA8, BTNL9, APBB2,
USP4, NRSN2, CCDC180, BEX4, RAB11A, CLCN6, STAG3, ACOX3, DTWD2, CDC7, C1GALT1C1L, ERGIC3, TRAK2, JAKMIP1, UQCRH, TXNRD2, LETMD1, HOXB2, GUCY1A2, CCDC116, KDM6A, SLC44A2, TUT4, TTC7A, USP8,
WDSUB1, ZNF599, SPAG9, ERLIN1, MORC4, VWA5B2, NBPF3, RNFT2, MBP, CACNB1, VDAC3, PLPP2, WHRN, SNX2, RNF32, PPP1R14A, KMT2C, KIAA1755, TMX1, ZNF141, LIMS2, SLC35D4, PROM1, PRDM11, PSPH,
MPC1, GRIN2C, KIAA1217, RANBP17, HSD11B2, SSPOP, ACTR6, TCF21, SIGLEC15, ZNF160, CHMP4C, C2orf42, NEK9, POLR1H, HUS1, RBMS1, RPN2, NOS3, ZNHIT1, RNASE7, CLBA1, SEMA6A, KBTBD3, MKRN1, ECD,
ZNF418, SLC38A9, RNF215, HPS3, TSPYL2, SLC9B2, UNC13A, HOXA3, ADGRL3, TSLP, ANKRD54, TMEM82, ACY3, YBX1, FITM2, POLR2B, CARM1, PPIP5K2, CDIPT, PATZ1, KLF11, SNX27, VWA1, MYF5, DNA2,
CD82, CADM1, SIM1, RHOF, ZFPL1, ZEB2, FOXF2, PPP2R3B, HSPB2-C11orf52, OGG1, ZBTB45, GPD2, SMYD2, DDR1, PYGB, CEP135, TXN2, RASGEF1A, TNFRSF1A, UBE2D3, EPC1, KAT2B, SEC14L1, HDLBP, ITIH6,
BBS1, KLK2, STK32C, FSAF1, ANGEL2, KBTBD11, COLEC11, GLT8D1, PLK5, ANXA4, LRFN5, SPATA6L, POLR1D, EP300, MADD, PCYOX1L, CACNA1A, TMEM86A, MGAT1, ASB3, EFR3B, HLA-DOA, MARCKS, BSN, COG1,
RDH13, ZFHX4, ZNF281, WDR82, PROX1, SCO2, PAK1, SEC24A, LTV1, ISOC2, RPS2, FBXO36, MAGI2, TEX44, PRX, EBNA1BP2, KLRG1, AHCYL2, PCBP3, MAPRE2, TM6SF1, DHCR7, MAP7D1, REEP4, RAB33B,
SLC7A5, NFYB, S100A1, FSD1, ZNF891, M6PR, GDPD4, MYRIP, UBTD1, SPIRE1, ZKSCAN2, MEST, PDE4DIP, TRAPPC9, SLC25A21, PDE3B, COMTD1, MDC1, TSNAX-DISC1, ALG8, DNASE1L3, INSYN2A, GPANK1, C10orf90, FAM240C,
FMNL2, ZNF689, CD164L2, ADGRG2, PUS10, ST7L, SLC30A6, MLPH, ZBP1, AHNAK, RBP5, NLRP1, DMC1, RRAGA, ARL2, C4orf50, LPCAT4, CAPN7, EPCIP, MOAP1, KLHL20, CBX4, DIABLO, MRM3, BUB3,
SSH1, SENP6, ZRANB3, TMEM177, TMEM178A, SPTLC2, AP2B1, WASL, ESPL1, SPEN, MSTO1, ZNF17, ABAT, PKN2, SERPINE2, DCDC2B, ZBED4, TSC22D1, ABHD13, PEF1, UBE2G1, TEP1, AP3B1, GPNMB, RPL28,
MACF1, NOMO1, DGKA, CRX, FAM168B, CYB5D1, CDK5RAP2, KPTN, IPO4, TNIP3, ZNF620, GET1, ZSCAN12, CSAD, COG6, SLC9A6, MAPRE3, INKA1, ATG14, SIPA1L3, DHPS, XKR6, STARD9, ARL2BP, CPNE8,
CMTM2, GALNT4, SNX7, MTUS2, LRP8, TUFM, SUZ12, CYP2E1, BMPR2, PKMYT1, MIB1, KLC4, RASL10B, MYLK, ELAPOR1, PLA2G4B, NDOR1, PRDX1, PRCC, TNRC6A, ATP6V1G1, DYNC2LI1, ALOX5, TESMIN, CYREN,
ZNG1A, FAM228B, TMEM63C, VCF1, DHX9, IRF4, ARMCX6, NKAIN2, SLC16A3, RFXANK, PRSS46P, MOSPD3, ACE, CSRNP1, ERCC1, ACAD8, ZBTB26, MICALL2, MACO1, KCNK13, CIITA, CCDC88A, DCTD, TNNI2, STK40,
LRRC37B, KCNG1, NMT1, DNAAF1, ATP6AP2, NFX1, FBXO33, PAICS, CIDEB, RETSAT, COX7C, TXNDC16, CDC42EP4, LURAP1, ACER3, EMP3, SPOP, RSAD2, MYOG, CCDC90B, EPS15L1, IL38, IMPG1, CACNA1E, DENND4B,
H2BC3, PSMD14, SAMD4B, CST2, TMEM115, PLEKHA6, TFE3, ARMC10, PGM1, STEAP1B, TTC31, MRPL32, AHSA2P, DGCR6L, FAM50B, CSNK2A2, NGF, RNPS1, CDC50A, BZW1, LCMT1, SEL1L2, ST8SIA2, FLRT1, CDON,
PIP4K2C, H2AC25, NIFK, GTPBP3, DST, FLRT3, RASAL2, ARSI, SLC17A5, ZNF195, ARPC4-TTLL3, EGLN2, RCN1, FAXDC2, DNAJC22, SLAIN1, IQGAP1, MST1, CDHR2, ZNF326, ZSWIM6, LRBA, ZMYND12, PNRC2, PAFAH1B1,
ERFE, MISFA, UBE2G2, ZNF875, GPX7, ST8SIA1, PLCD1, SRFBP1, HPS6, MCIDAS, KCNT2, PWWP3B, ATP10A, CNOT6, MTFMT, ACAP2, SLC25A23, TAF1A, ZNF624, NEU1, CLIC3, TGFB1, CSRNP2, PHF21A, GLIS3,
KLHL35, CSMD2, AUH, FUT4, ADAP2, GM2A, DHDDS, HAUS7, LSM14A, ZNF345, FZD10, CEP72, NPRL3, ZNF749, DRG2, TMC8, MCC, TPCN2, LRRN1, CALB2, MGA, ZNF280B, CCDC39, ARID1A, CAMKK1,
ZNF425, FAM216A, OBSL1, TRAM1, SEMA5A, GRIN3B, ZNF385B, CCHCR1, NCOA5, PKIA, ZNRF3, GPATCH4, ZBTB42, SLC4A11, IGLV6-57, VAPA, ADK, TP53I3, SYS1-DBNDD2, CNGA3, ALDH2, UBXN11, PEX3, SMPD2, PTPRF,
ITGB5, DHODH, CORO7-PAM16, ZNF700, MAN2C1, GSDMD, FANCB, KITLG, NDUFS3, NEURL1, CRK, SENP8, RND2, CAV3, VWA2, ZCCHC8, SRGAP2, LNPEP, LYPD3, HMGN5, GRIN3A, NUFIP2, SSBP4, DDB2, GINS4,
NEIL3, STAG2, ZNF331, TSPO, PSMB5, CSF3R, BCL9, PPP1CA, DUSP9, WWC1, SLC2A8, ZXDC, SWI5, ZNRD2, CROCC, ASB13, LIMA1, ZNF223, MPHOSPH6, ATOSB, LPCAT3, ZNF579, TST, TPRKB, CENPO,
TTF2, MAPK13, G3BP2, CNKSR1, KMT5A, THAP8, NOTCH1, CNPY3, SRPK1, IQCE, PPIC, GNAT2, ZBED5, PRC1, ARID2, TRIM27, TM4SF4, RFC3, ADAM10, ZNF2, RBM24, ASAH2B, STOML2, BRSK1, ZNF177,
MMRN2, PUM1, PIGA, L3MBTL1, IZUMO1, DBF4, RUVBL2, TMEM245, EIF2A, TUBGCP3, PRAME, APOBEC3F, POLA1, GDA, MMUT, NUF2, ZNF135, TJP1, SLC1A5, PROM2, GMNC, SCAND3, FOXL3, SYNE4, TCF20,
BBS7, RGS7, SOX11, ASH2L, SYNC, FDX2, EIF4G1, NCDN, FAM89A, ZNF365, NDUFA7, RNF227, RNF130, RPH3AL, SNX15, GAS1, TLCD1, ATP7B, GABRB1, TAF1B, WTIP, DCP2, CRISPLD2, ZNF606, PACC1,
C5orf15, GBP1, NAGS, CASTOR2, RPL30, FAM133B, LITAF, NDUFA8, MTM1, UBN2, TXNDC15, MAPK9, RNF19A, PSME4, IRF3, XRCC6, DIXDC1, STXBP5, ZDHHC5, PMS2, SLC39A4, MASTL, TOB1, PITX2, CNBP,
PKP4, TNIK, UQCC3, SIX2, ARL8B, PGAM5, COL9A3, PGBD5, PALD1, GPBAR1, FRK, TTC9B, RBM12B, BIRC5, THUMPD2, LEPROT, PRICKLE1, RPAP3, CACYBP, SWT1, ESRRA, INMT-MINDY4, PIGO, FBXL19, ITIH3,
ZC3HAV1L, IL22RA1, TMEM35B, STPG2, CLTCL1, SVBP, CD200, RBL1, HSPB8, SIPA1L1, HAS1, ABHD16B, NDUFB7, SLC35F1, CHCHD5, ZBED6, GPAM, HPSE, LARS2, MPST, PGPEP1L, ABI3BP, DHTKD1, CPSF2, RPP38,
NPBWR2, ST3GAL1, BRCA1, PPP1R16A, TXNDC17, RAD51, SNURF, TMED8, SH2B3, TWIST1, UBOX5, HAUS6, KANSL1L, ATP6V0B, PPP1CB, MAPK1IP1L, ARL8A, CYRIA, GADD45B, CLU, TMED2, MAP3K2, TMEM119, CHLSN, TTPA,
SCPEP1, GATA6, ATP23, DEK, BRAP, TEX9, LEFTY2, MEPCE, SAPCD2, PSORS1C1, PDIA3, TEKT2, SIKE1, SUCNR1, CSRP1, ADGRE2, PACRGL, ANO1, POU2F2, GPSM1, NFIL3, TRIM35, MCU, ZNF230, ZNF668,
NSD2, PDXP, HNRNPDL, DCSTAMP, AP1S3, SFXN2, ATR, LDHB, C4orf33, LSR, FAM76B, ZSCAN18, RAMAC, SMIM23, TSPAN9, MYO1B, CCL20, MOB4, RET, CTPS1, METTL5, DOK6, DDX1, DIAPH2, YIPF6,
NOXO1, MSH2, COA6, RPL13, USP31, IGLV2-18, PIK3C2B, H2BC4, IMPA1, PRDM1, TRIP6, METTL13, PUSL1, PEMT, P2RY2, FAM114A1, GSG1, PDE4B, AGK, CINP, ZNF597, IDE, LIPG, CCDC137, MBOAT7,
ZNF771, NMNAT1, MYOM1, FGF20, MON1A, TMC5, CDKN2C, HMGN3, HOXA2, S100A2, ERCC6L2, MAPDA, RNF115, ALMS1, EEF2KMT, NT5DC3, MRPS24, TRAM2, MYBL2, SKIC8, CFAP43, ALDH3B1, DKC1, EPHB1, NAA25,
SERPINB9, OLIG1, VIPR1, SPRR2D, ZNF708, SLC9D1, MIDN, SUSD4, MRPS2, DELE1, CYB5R4, ECEL1, VEPH1, PDE8B, EMSY, RPL19, ASPDH, RNASE11, OTUD3, PIAS4, NPTN, BIN3, TRIM9, WDR45B, IFT80,
SPC25, TRIM69, C8orf76, SHOC2, FUS, IRS1, AKAP9, BCL2L13, PGGHG, PRLR, CCM2, TMEM167B, ALDH1L2, PDXK, CLASP1, MYEOV, PSMC5, RABGAP1, NECTIN1, IL13, AGFG2, TNS1, CARHSP1, PLA2G2D, DIS3L,
PIK3CB, CCDC191, MTMR12, MAN1A2, ULBP2, GCA, GALNT12, WNT2, VPS35L, ANKRD60, HERPUD1, GDPD5, SIDT1, PHKB, TMED4, FCHSD1, CKMT2, C19orf73, FRMD4B, CCDC146, ADGRV1, DHX57, SCD5, SNX29, MALSU1,
ZCCHC24, WDR45, FUZ, UBAP2L, CFAP119, JAKMIP2, UBXN1, ARHGAP9, ANKRD20A4P, PLA2G7, RIIAD1, MARCHF10, INTS2, UBAC2, MMP7, CSNK1D, PRAF2, NR0B1, MAPK10, HJV, GPR176, YPEL4, ITPK1, RARA, VSIG10L,
SEPHS1, ZNF655, MBOAT2, NOP9, HCFC1, UBE2QL1, SIN3B, MFRP, TM7SF3, SYMPK, EIF4B, TRMT44, STK16, GPBP1, SOX8, TTLL11, VCAM1, CCDC136, ANKRD23, GPX1, PDPN, VPS28, DENND10, MRPL24, CCNT1,
PTP4A1, ARHGAP42, CHD1L, CRLS1, MYBPH, PPIF, WDR27, EGLN3, SKIC3, TAF1D, PAK4, SCN3A, MLLT6, RELB, UEVLD, ATG101, GRIK4, VPS18, ZBTB4, ASB4, ERGIC1, CALCOCO2, ARPC5, NREP, EXOC3L4,
PPP2R2A, NUDT4, TMEM69, ZCCHC4, MSGN1, ABI1, CALCOCO1, RAB15, SSTR5, CFAP157, INSC, PLPP1, ZCRB1, COPA, DRAP1, KLHL30, SRM, SNTA1, RGS9, NBPF9, CYP17A1, BCO2, ARPP19, PLEC, WDR38,
RIMS4, BCL11B, FAM218A, NUTF2, TMEM269, MCUB, METTL2A, DNAJC11, PEX26, UFSP1, CIDEA, RASGRP4, TAF8, CEP43, TANC1, LEMD3, DNAJC8, SPRYD4, OTOS, CASP9, EVC2, ATG12, CABYR, PRKAA2, COG4,
PTPRZ1, OXGR1, NKD1, ASB6, PAX2, PTPN11, CEP192, KCNT1, SH3BGRL, HNRNPK, RSL1D1, GNMT, C1QTNF2, RAB36, HROB, CNIH2, GMFG, RAD51AP1, ALKBH8, FUOM, FAR2, SZRD1, ARMC6, NCBP1, TTC1,
ICE1, SLC35F2, TMEM223, ZC3H4, BAALC, BTF3L4, DTD2, AGPAT4, SLC20A2, CZIB, SESTD1, PRKRA, FHOD3, TRIM6-TRIM34, CHRNA5, PLA2G6, TPP1, ERICH5, EEF1E1, TMEM183A, ZNF236, TICAM2, CLCN3, ZNF790, SCARB2,
CXCL16, PODXL2, GPSM3, CIMAP3, HNRNPA0, CNTROB, ERMARD, ANKRD18B, TSNAXIP1, ZNF518A, RPL36, TXNDC11, HDC, ZFYVE1, RALA, STX3, ASPSCR1, TRMT112, MRPS18C, ELAC1, PHF7, INTS10, KCNH5, HYOU1, NEK6,
LOC730098, KICS2, CATSPERG, SPATA4, CCDC110, UCHL3, TUBA4A, SCAMP2, TMEM132C, ZNF677, COL27A1, EEIG2, STK17A, HNRNPUL2, ZNF605, ANKRD11, FYCO1, PPOX, HSP90AB1, HCFC1R1, GRK2, MTRNR2L1, TSC22D3, DNAJC24, TUBG1,
SECISBP2, TMEM256-PLSCR3, GOLM2, ARHGEF28, GUF1, ADAMTS14, ART1, TLCD5, MRPS5, AARS1, METTL4, PITPNB, CPT2, LRRFIP1, TDRP, RPS5, PICK1, RTF2, UBE2B, ACCS, CEP152, GFI1B, ARAF, CPT1C, ARPC4,
HTR3E, DNAH9, SCARA3, ATP6V1G2, TOM1, SP110, GDI2, BRI3BP, DUSP16, TAF6L, DNAJB5, FAABTP, N4BP2L1, PALB2, HDAC7, GDNF, TMEM38A, ADM5, PARPBP, PAK3, GPR108, TBC1D10B, TMEM42, CROCC2, PIK3AP1,
TBC1D29P, VASP, IL22, MYCBP, ENO2, CLDN7, TSLIG2, ATP2A3, WNT6, RAB5IF, UBL3, ZNF653, MATCAP2, SAMD10, RFC2, MOB2, ITGA9, BEX3, C19orf44, TMEM101, VPS9D1, RAB4A, BAX, HACD2, SRRD,
RNF2, SS18L2, HYCC2, WLS, ROPN1L, PNMA8A, MLX, ETHE1, IFT74, TNFRSF13C, LRRC34, MBNL1, INKA2, C6orf52, NT5C1A, PITX1, PINLYP, NKRF, NIF3L1, EXT1, MRPL45, USB1, TRIM39, PPP4R4, NT5DC2,
ARFIP2, PARD6G, ERC2, NT5C3B, YEATS2, PLEKHH3, ABR, CORO1B, ARPC2, SLC31A2, KDM5B, DUSP4, ELOB, RGMB, UQCRC2, TMEM63B, AAMDC, NKIRAS1, ARID1B, HRH1, LARGE2, SNRPF, SLC30A1, YAP1, LRFN4,
NME4, HDAC11, HAND2, SMC6, DNLZ, EXOSC7, KIFC1, SCOC, RAD54L, HYCC1, PAFAH2, SHCBP1, ACVR2A, KCNG4, DOC2B, ATP7A, NECTIN3, AZIN2, NPHS1, PPP1R18, MAP3K1, RASGRP3, PRDX3, SCAF8, FLVCR2,
TM9SF2, VPS13A, PLBD1, HDIP1, TAF5L, PCBP2, NPPC, SGSM2, SGTA, ABCA1, CYP26B1, HECW1, DLG2, TASP1, LHX3, SLC35A5, MRS2, RIMOC1, SMARCA4, SERP2, XDH, MXD1, STIM1, BRD9, KLHDC4,
RNF144B, B3GNT7, SACK1B, GGCT, COA7, NPAS4, CA9, ZC3H13, IRX6, RPS9, PTGFR, LRP2BP, SLC46A3, SS18, CAMKV, KLHL38, PRR29, WDR62, STON1, TOMM20, CEBPZOS, GGT5, CFAP97, LRRC9, CRELD1,
TET2, SGSH, TMEM43, LZTS1, RHCG, MRPL20, GSTO1, TAGLN2, SIRT1, RAB3D, LGI3, KCNQ5, CPNE9, IPMK, RIPOR1, DNAJC5B, SDSL, CD83, SAC3D1, PRTFDC1, B3GLCT, FNBP4, SYT13, GPR161, PMEPA1,
AVPR1A, PCK2, PBXIP1, NDUFB11, PEX10, ZGLP1, MICAL2, IGF1, EFCAB10, UTP15, CAPG, TTLL1, TMEM141, IGLV3-27, ALG14, SERPINE1, SACK1D, TIMCC, SYNPO, ZNF429, NFXL1, PNMA1, CORO1A, RFWD3, AFTPH,
GPALPP1, FAM47E, SMAD1, KCNS2, MARVELD1, DNAI4, COPZ2, TMEM218, RING1, NUDT1, FEN1, YY1AP1, PTPN4, PPA2, TMED1, NAF1, STARD8, ADAMTS5, COL12A1, SHOC1, COMMD10, IP6K1, EVL, TESK1, MYRFL,
RABEPK, COQ10A, TP53INP1, ASPH, ZNF28, CADM2, EEF2K, GNA14, NTM, ATL1, YIF1B, EFCAB14, DIO1, IFRD2, VAV3, GALT, KDELR3, LBH, MT-ND6, LCA5L, CCDC74B, GFPT1, LMAN1, ARF5, MSI2,
PSMG1, SMS, ZNF430, MINDY4, EPB41L4B, VSTM4, VTA1, IARS1, CBLN3, LYSMD3, CLIP3, NTRK3, FZD4, BANF1, GINS3, MRPL43, MTMR7, DPH7, PTEN, ZC3H10, KPNB1, TNFRSF14, SLC17A9, KCNK9, NXNL2,
C11orf98, NCAM2, RAX, CYC1, PPP6R3, NLRP10, CAP2, SPACA5, FGF18, MLXIPL, ZNF827, STC2, CYB5R1, ABCC9, ELP5, CCDC6, CMSS1, NPTX2, ZIC4, PAK5, HEYL, PHETA1, ANKRD29, TCN2, LRMDA,
REC8, PXN, USF3, SMAP2, BID, TRGV10, ABHD4, ARHGEF2, TMEM107, THBS3, A3GALT2, GLYR1, BRPF1, REPS2, RNF40, MBD5, PILRB, BAG6, GSPT2, CRIP1, CNOT10, NUP160, WNT2B, JAKMIP3, TUSC3,
KRT85, C8orf44, PACSIN2, KIF22, TUBB3, SARM1, RPS3A, KIAA0319L, CHD9, PLAGL1, EXD1, AGO2, AMDHD2, TMEM168, FGFR1, SYNJ2BP-COX16, CDIN1, SMPX, GAB1, SLITRK3, ZDHHC6, ZNF287, TCERG1, P4HA1, LRRC14B,
SERPINF1, GUCY1B1, BMP2K, PCDH1, PTPRR, TCEANC2, CATSPERT, SV2A, LIPT2, MOS, UFSP2, C2orf68, ELFN2, NPEPPS, ATP13A4, PRKCA, SYNRG, DNAJC30, MTSS1, RRP8, SSTR2, SDCBP, HSPA14, LONRF1, HMGB2,
RAD23B, CKLF-CMTM1, CEP95, SYBU, PANK4, OR7A5, KIF5A, ZNF540, PRH1, DCAF7, SLC41A3, BAG2, OS9, ADCY5, FADD, TRADD, PRTG, PLA2G3, CYB561, MYLK3, MRPS27, CSNK1G2, ZSWIM3, ZNRF2, HSD17B4,
PNPLA7, TM4SF1, ZC3H11A, FBXO31, SUCO, ATP6V1H, TUBGCP5, FRAT2, HTR4, DNAH7, SCX, MATN3, IL18, LENG1, MEIS2, REL, TSLIG3A, SLC4A2, TNFRSF1B, NUP205, ID1, MRPL53, ALPL, ARHGAP29, INPP5A
